glycine:sodium symporter activity
Xenopus laevis, Gene Ontology annotations

Enables the transfer of a solute or solutes from one side of a membrane to the other according to the reaction: glycine(out) + Na+(out) = glycine(in) + Na+(in).

Identifier: GO:0015375
Parent terms: is a neutral L-amino acid:sodium symporter activity; is a organic acid:sodium symporter activity; is a glycine transmembrane transporter activity
Aspect: molecular function
Evidence codes: ISS sequence or structural similarity

Genes annotated directly (2):
- slc6a9.L (solute carrier family 6 member 9 L homeolog): enables, ISS
- slc6a5.S (solute carrier family 6 member 5 S homeolog): enables, ISS
